Organism: Gallus gallus
Source: Gene Ontology annotations
Aspect: biological process
Evidence codes: IEA electronic annotation

Genes annotated directly: involved in, IEA (18):
- TGFB2 (transforming growth factor beta 2)
- CREBBP (CREB binding protein)
- JAK1 (Janus kinase 1)
- IPO7 (importin 7)
- TFRC (transferrin receptor)
- PARK7 (Parkinsonism associated deglycase)
- TESK1 (testis associated actin remodelling kinase 1)
- FERMT2 (fermitin family member 2)
- TCF7L2 (transcription factor 7-like 2 (T-cell specific, HMG-box))
- SESN2 (sestrin 2)
- YAP1 (Yes associated protein 1)
- CDK5RAP3 (CDK5 regulatory subunit associated protein 3)
- PARP9 (poly(ADP-ribose) polymerase family member 9)
- NGFR (nerve growth factor receptor)
- DTX3L (deltex E3 ubiquitin ligase 3L)
- TYK2 (tyrosine kinase 2)
- WWTR1 (WW domain containing transcription regulator 1)
- CARD10 (caspase recruitment domain family member 10)

Further genes annotated to more specific terms (27):
BAG3, CDH1, ECT2, EP300, HCLS1, HDAC3, HYAL2, IPO5, JUP, LARP7, MCRS1, NMD3, PIK3R1, PIK3R2, PINX1, PRKD1, PTPN22, RAN, RBM22, TARDBP, TERT, TPR, TRIM28, UBR5, ZC3H12A,
ZIC1, ZPR1

GO term: positive regulation of protein localization to nucleus
Any process that activates or increases the frequency, rate or extent of protein localization to nucleus.
Identifier: GO:1900182
Synonyms: activation of protein localization in nucleus; positive regulation of protein localisation to nucleus; positive regulation of protein localization in cell nucleus; positive regulation of protein localization in nucleus; up regulation of protein localisation to nucleus; up regulation of protein localization in cell nucleus
Parent terms: is a regulation of protein localization to nucleus; is a positive regulation of protein localization
Regulates: positively regulates protein localization to nucleus
Child terms with annotated genes: positive regulation of protein import into nucleus (22); positive regulation of protein localization to nucleolus (4); positive regulation of protein localization to Cajal body (1)
